Organism: Schizosaccharomyces pombe
Source: Gene Ontology annotations
Aspect: biological process
Evidence codes: IBA biological aspect of ancestor

Genes annotated directly (1):
- tms1 (hexitol dehydrogenase): involved in, IBA

GO term: D-sorbitol catabolic process
The chemical reactions and pathways resulting in the breakdown of sorbitol (D-glucitol), one of the ten stereoisomeric hexitols. It can be derived from glucose by reduction of the aldehyde group.
Identifier: GO:0006062
Synonyms: sorbitol breakdown; sorbitol catabolism; sorbitol degradation
Parent terms: is a D-sorbitol metabolic process; is a hexitol catabolic process
